COMT (Homo sapiens): relations recorded in curated interaction databases

COMT interacts with ABHD11 (BioGRID) [PMID 31536960]; ACE (HPRD) [PMID 12729939]; ANLN (BioGRID) [PMID 31586073]; AP1B1 (BioGRID) [PMID 33961781]; AP1G1 (BioGRID) [PMID 33961781]; AP1G2 (BioGRID) [PMID 33961781]; AP1M1 (BioGRID) [PMID 33961781]; AP1S1 (BioGRID) [PMID 33961781]; AP1S2 (BioGRID) [PMID 33961781]; AP1S3 (BioGRID) [PMID 33961781]; AP2A2 (BioGRID) [PMID 33961781]; APP (IntAct/BioGRID) [PMID 25959826]; AQP7 (IntAct/BioGRID) [PMID 32296183]; ARHGAP17 (BioGRID) [PMID 35831314]; ATG2A (IntAct) [PMID 31412244]; ATP6V1A (BioGRID) [PMID 31536960]; AVPR2 (IntAct/BioGRID) [PMID 32296183]; BAG1 (BioGRID) [PMID 34428256]; BAP1 (BioGRID) [PMID 35446349]; BCKDHB (BioGRID) [PMID 31536960]; BEST2 (IntAct/BioGRID) [PMID 32296183]; BRD4 (BioGRID) [PMID 32416067]; CANX (BioGRID) [PMID 31536960]; CCDC18 (BioGRID) [PMID 33961781]; CCDC47 (BioGRID) [PMID 35271311].
COMT interacts with CCL4L1 (IntAct/BioGRID) [PMID 32296183]; CCL4L2 (IntAct/BioGRID) [PMID 32296183]; CCNO (HPRD) [PMID 15231747]; CDC27 (IntAct/BioGRID) [PMID 25416956]; CDC42 (BioGRID) [PMID 31478661, 31536960]; CDK9 (BioGRID) [PMID 27684187]; CHMP4B (BioGRID) [PMID 31586073]; CHMP4C (BioGRID) [PMID 31586073]; CLDND1 (BioGRID) [PMID 33961781]; CLIP2 (BioGRID) [PMID 33961781]; CNR2 (IntAct/BioGRID) [PMID 32296183]; COL1A2 (IntAct/BioGRID) [PMID 26496610]; COQ9 (BioGRID) [PMID 27499296]; COX17 (BioGRID) [PMID 31536960]; CRBN (BioGRID) [PMID 26990986]; CREB3 (IntAct) [PMID 31515488]; CREB3L1 (IntAct/BioGRID) [PMID 32296183]; CUL3 (BioGRID) [PMID 35831314]; DCAKD (IntAct/BioGRID) [PMID 27173435]; DCLRE1B (IntAct) [PMID 32814053]; DVL3 (IntAct) [PMID 32814053]; EMD (IntAct/BioGRID) [PMID 32296183]; EPHB2 (IntAct) [PMID 32814053]; ESYT1 (IntAct/BioGRID) [PMID 27173435]; EXO1 (IntAct/BioGRID) [PMID 26496610].
COMT interacts with FAM209A (IntAct/BioGRID) [PMID 32296183]; FBXO6 (BioGRID) [PMID 22268729]; FFAR3 (IntAct/BioGRID) [PMID 32296183]; FGF2 (IntAct/BioGRID) [PMID 26496610]; FGFR3 (IntAct) [PMID 32814053]; FN1 (IntAct/BioGRID) [PMID 19738201]; FXR2 (IntAct/BioGRID) [PMID 21653829]; GBA1 (IntAct/BioGRID) [PMID 27173435]; GET1 (IntAct/BioGRID) [PMID 32296183]; GJB1 (IntAct/BioGRID) [PMID 32296183]; GJB3 (IntAct/BioGRID) [PMID 32296183]; GJB4 (IntAct/BioGRID) [PMID 32296183]; GJB5 (IntAct/BioGRID) [PMID 32296183]; GLP1R (BioGRID) [PMID 28597972]; GNB2 (BioGRID) [PMID 33961781]; GPR152 (IntAct/BioGRID) [PMID 32296183]; GPR161 (IntAct/BioGRID) [PMID 32296183]; GPR42 (IntAct/BioGRID) [PMID 32296183]; GSN (IntAct) [PMID 32814053]; GTF2I (BioGRID) [PMID 35831314]; HCCS (IntAct/BioGRID) [PMID 27173435]; HIBADH (IntAct/BioGRID) [PMID 32296183]; HIGD1A (BioGRID) [PMID 26496610]; HK1 (BioGRID) [PMID 31536960]; HSD3B7 (IntAct/BioGRID) [PMID 32296183].
COMT interacts with IDE (BioGRID) [PMID 35831314]; KCNK5 (IntAct/BioGRID) [PMID 32296183]; KIF14 (BioGRID) [PMID 31586073]; KIF23 (BioGRID) [PMID 31586073]; KRT31 (IntAct/BioGRID) [PMID 25416956]; KRT40 (IntAct/BioGRID) [PMID 25416956]; KRTAP5-9 (IntAct/BioGRID) [PMID 25416956]; LDHC (BioGRID) [PMID 33961781]; LITAF (IntAct/HPRD) [PMID 16169070]; LRPPRC (BioGRID) [PMID 31536960]; LSM1 (IntAct) [PMID 32814053]; M6PR (IntAct) [PMID 32814053]; MCC (IntAct) [PMID 17353931]; MFSD14B (IntAct/BioGRID) [PMID 32296183]; MLXIPL (BioGRID) [PMID 34461288]; MSRB2 (BioGRID) [PMID 31536960]; MTNR1A (IntAct/BioGRID) [PMID 26514267]; MYADML2 (IntAct/BioGRID) [PMID 32296183]; MYC (BioGRID) [PMID 29467282]; NDUFA9 (BioGRID) [PMID 31536960]; NDUFS1 (BioGRID) [PMID 31536960]; NDUFV1 (BioGRID) [PMID 31536960]; NIPAL4 (IntAct/BioGRID) [PMID 32296183]; NNT (BioGRID) [PMID 31536960]; NRAS (BioGRID) [PMID 35831314].
COMT interacts with NSDHL (IntAct/BioGRID) [PMID 27173435]; ODR4 (BioGRID) [PMID 33961781]; OTOP3 (IntAct/BioGRID) [PMID 32296183]; PEG10 (BioGRID) [PMID 34467244]; PGAP2 (IntAct/BioGRID) [PMID 32296183]; PLEKHA4 (BioGRID) [PMID 31091453]; PLPP6 (IntAct/BioGRID) [PMID 32296183]; PMVK (BioGRID) [PMID 35831314]; PON2 (BioGRID) [PMID 31536960]; POR (BioGRID) [PMID 31536960]; PPA2 (IntAct/BioGRID) [PMID 26496610]; PRMT5 (IntAct) [PMID 32814053]; PRNP (IntAct/BioGRID) [PMID 29791485]; PYGB (BioGRID) [PMID 35831314]; RAB14 (IntAct/BioGRID) [PMID 27173435]; RAB2A (IntAct/BioGRID) [PMID 27173435]; RAB5A (IntAct/BioGRID) [PMID 31980649]; RABIF (BioGRID) [PMID 35831314]; RARS2 (IntAct) [PMID 32814053]; RDH11 (IntAct/BioGRID) [PMID 27173435]; REEP4 (IntAct/BioGRID) [PMID 32296183]; RGS2 (IntAct/BioGRID) [PMID 21900206]; RHBDD2 (IntAct/BioGRID) [PMID 32296183]; RHBDL1 (IntAct/BioGRID) [PMID 32296183]; RIGI (BioGRID) [PMID 32513696].
COMT interacts with RIMS3 (IntAct) [PMID 32814053]; RIN1 (IntAct/BioGRID) [PMID 26496610]; RNF2 (BioGRID) [PMID 24457600]; RNF4 (BioGRID) [PMID 29180619]; RSPO1 (IntAct) [PMID 32814053]; RUFY1 (BioGRID) [PMID 33961781, 36282215]; RYBP (IntAct) [PMID 32814053]; S1PR3 (IntAct/BioGRID) [PMID 32296183]; SCO1 (IntAct) [PMID 32814053]; SEC31A (BioGRID) [PMID 35831314]; SELENOK (IntAct/BioGRID) [PMID 32296183]; SEPTIN6 (IntAct) [PMID 32814053]; SH2D3C (IntAct/BioGRID) [PMID 31980649]; SLC10A6 (IntAct/BioGRID) [PMID 32296183]; SLC16A7 (IntAct/BioGRID) [PMID 32296183]; SLC25A13 (BioGRID) [PMID 31536960]; SLC2A5 (IntAct/BioGRID) [PMID 32296183]; SLC35A4 (IntAct/BioGRID) [PMID 32296183]; SLC35F1 (IntAct/BioGRID) [PMID 32296183]; SLC39A1 (IntAct/BioGRID) [PMID 32296183]; SLC39A2 (IntAct/BioGRID) [PMID 32296183]; SLC48A1 (IntAct/BioGRID) [PMID 32296183]; SLC7A1 (IntAct/BioGRID) [PMID 32296183]; SLC7A8 (IntAct/BioGRID) [PMID 32296183]; SMIM1 (IntAct/BioGRID) [PMID 32296183].
COMT interacts with SPRTN (BioGRID) [PMID 33567341]; STUB1 (IntAct) [PMID 32814053]; TEX101 (IntAct/BioGRID) [PMID 30097533]; THSD7A (IntAct/BioGRID) [PMID 32296183]; TLCD4 (IntAct/BioGRID) [PMID 32296183]; TMEM100 (IntAct/BioGRID) [PMID 32296183]; TMEM120B (IntAct/BioGRID) [PMID 32296183]; TMEM14B (IntAct/BioGRID) [PMID 32296183]; TMEM14C (IntAct/BioGRID) [PMID 32296183]; TMEM187 (IntAct/BioGRID) [PMID 32296183]; TMEM205 (IntAct/BioGRID) [PMID 32296183, 33961781]; TMEM222 (IntAct/BioGRID) [PMID 32296183]; TMEM50A (IntAct/BioGRID) [PMID 32296183]; TMX1 (IntAct/BioGRID) [PMID 27173435]; TRHR (IntAct/BioGRID) [PMID 32296183]; TRIAP1 (BioGRID) [PMID 31536960]; TRIM67 (BioGRID) [PMID 36215168]; TRIP13 (IntAct/BioGRID/HPRD) [PMID 16189514, 19060904, 25416956]; TXNDC12 (BioGRID) [PMID 31536960]; UFSP2 (BioGRID) [PMID 33961781]; UQCRC1 (BioGRID) [PMID 31536960]; USP6NL (IntAct/BioGRID) [PMID 26496610]; UTP6 (IntAct) [PMID 32814053]; VAMP3 (IntAct/BioGRID) [PMID 32296183]; VAMP5 (IntAct/BioGRID) [PMID 32296183].
COMT interacts with VAPA (BioGRID) [PMID 35271311]; VCP (BioGRID) [PMID 23383273]; VKORC1 (BioGRID) [PMID 21103663]; WDR31 (IntAct) [PMID 32814053]; WDR5 (BioGRID) [PMID 33022573]; WFS1 (IntAct) [PMID 32814053]; WWOX (BioGRID) [PMID 30619736]; XRN2 (BIND/IntAct/BioGRID) [PMID 15231747]; ZRANB1 (BioGRID) [PMID 35944360].